V5L.pa
Caenorhabditis elegans, WormBase anatomy annotations

post-embryonic cell of pedigree V5L.pa

Identifier: WBbt:0007447
Parent terms: is a post-embryonic cell

Genes expressed here (1):
- ztf-6 (Zinc finger protein ztf-6): WBPaper00053268
